# SNARE complex

Organism: Canis lupus familiaris
Source: Gene Ontology annotations
Aspect: cellular component
Evidence codes: IBA biological aspect of ancestor; IEA electronic annotation

A protein complex involved in membrane fusion; a stable ternary complex consisting of a four-helix bundle, usually formed from one R-SNARE and three Q-SNAREs with an ionic layer sandwiched between hydrophobic layers. One well-characterized example is the neuronal SNARE complex formed of synaptobrevin 2, syntaxin 1a, and SNAP-25.

Genes annotated directly: part of, IEA (17):
SNAP47 A0A8I3RTL1 NAPG VTI1A NAPB VAMP7 NAPA STX6 STXBP5L SYN2 CPLX2 SNAP25 STX3 STX7 VTI1B GOSR1 STXBP5

Genes annotated directly: part of, IBA; IEA (24):
- STX5 (syntaxin 5)
- VAMP8 (vesicle associated membrane protein 8)
- SNX4 (sorting nexin 4)
- SNAP29 (synaptosome associated protein 29)
- STX18 (syntaxin 18)
- STX1A (syntaxin 1A)
- STX19 (syntaxin 19)
- STX1B (syntaxin 1B)
- STX12 (syntaxin 12)
- VAMP4 (vesicle associated membrane protein 4)
- BNIP1 (BCL2 interacting protein 1)
- GOSR2 (golgi SNAP receptor complex member 2)
- STX2 (syntaxin 2)
- STX8 (syntaxin 8)
- CPLX1 (complexin 1)
- STX11 (syntaxin 11)
- CPLX4 (complexin 4)
- STX16 (syntaxin 16)
- LOC119866770 (vesicle transport through interaction with t-SNAREs homolog 1B-like)
- SNAP23 (synaptosome associated protein 23)
- STX17 (syntaxin 17)
- CPLX3 (complexin 3)
- STX4 (syntaxin 4)
- USE1 (unconventional SNARE in the ER 1)

Genes annotated directly: part of, IBA (5):
- BET1L (Bet1 golgi vesicular membrane trafficking protein like)
- A0A8I3RU45
- STX10 (syntaxin 10)
- A0A8I3S4Q3
- YKT6 (YKT6 vesicular SNARE protein)

Identifier: GO:0031201
Parent terms: is a membrane protein complex; part of cytoplasm
Child terms with annotated genes: synaptobrevin 2-SNAP-25-syntaxin-1a-complexin I complex (1); synaptobrevin 2-SNAP-25-syntaxin-1a complex (2)
